Disease: Adult-Onset Vitelliform Macular Dystrophy
Species: Homo sapiens
Database: DisGeNET, curated associations
UMLS: C1842914
Class: Disease or Syndrome

Associated genes (4):
- PRPH2 (peripherin 2): score 0.75; CTD, GENOMICS_ENGLAND, ORPHANET, UNIPROT; 6 papers
- BEST1 (bestrophin 1): score 0.66; CTD, GENOMICS_ENGLAND, ORPHANET; 1 papers
- IMPG1 (interphotoreceptor matrix proteoglycan 1): score 0.50; CTD, ORPHANET; 1 papers
- IMPG2 (interphotoreceptor matrix proteoglycan 2): score 0.50; CTD, ORPHANET; 1 papers
